DNA replication factor A complex
Homo sapiens, miEAA, miRPathDB GO Cellular component mature

microRNAs (4):
- hsa-miR-302d-5p
- hsa-miR-107
- hsa-miR-1301-3p
- hsa-miR-302b-5p
